OGFOD3 (Homo sapiens): relations recorded in curated interaction databases

OGFOD3 interacts with ACP5 (BioGRID) [PMID 33961781]; ATP2C1 (IntAct/BioGRID) [PMID 26186194, 28514442, 33961781]; C1GALT1C1 (BioGRID) [PMID 26186194]; CANX (IntAct/BioGRID) [PMID 26186194, 28514442, 29568061, 33961781]; CLGN (BioGRID) [PMID 26186194, 33961781]; DDI1 (BioGRID) [PMID 33961781]; DGCR2 (BioGRID) [PMID 33961781]; DNAJB9 (IntAct/BioGRID) [PMID 26186194, 28514442, 33961781]; EIF2AK3 (IntAct/BioGRID) [PMID 26186194, 28514442, 33961781]; ENTPD2 (BioGRID) [PMID 33961781]; F2RL1 (BioGRID) [PMID 33961781]; FOXA1 (BioGRID) [PMID 30572598]; GPC6 (BioGRID) [PMID 26186194]; HLA-B (BioGRID) [PMID 33961781]; HLA-C (BioGRID) [PMID 33961781]; HLA-F (BioGRID) [PMID 33961781]; HS6ST2 (BioGRID) [PMID 33961781]; HSCB (IntAct/BioGRID) [PMID 28380382]; LMF1 (BioGRID) [PMID 26186194]; MPC2 (IntAct/BioGRID) [PMID 28514442, 33961781]; NHLRC3 (BioGRID) [PMID 26186194]; PRF1 (BioGRID) [PMID 33961781]; ROR2 (BioGRID) [PMID 33961781]; SLC27A4 (BioGRID) [PMID 33961781]; ST14 (BioGRID) [PMID 33961781].
OGFOD3 interacts with TGOLN2 (BioGRID) [PMID 35696571]; TMEM9 (BioGRID) [PMID 33961781]; TRIM67 (BioGRID) [PMID 36215168]; TRIP6 (IntAct/BioGRID) [PMID 26186194, 28514442, 33961781].